# normal histone H3-K4 methylation during vegetative growth

Organism: Schizosaccharomyces pombe
Source: PomBase single-locus phenotype annotations

A cellular process phenotype observed in the vegetative growth phase of the life cycle in which methylation of lysine at position 4 of histone H3 is normal (i.e. indistinguishable from wild type).

Genes whose perturbation gives this phenotype (4):
- clr3 (class 2 histone deacetylase Clr3): clr3-735 (amino_acid_mutation, Not assayed or wild type, Western blot assay) PMID:12193658
- sdc1 (Set1C complex and Lid2 complex subunit, Dpy-30 domain Sdc1): sdc1delta (deletion, Western blot assay) PMID:25356590
- set1 (histone H3-K4 methyltransferase Set1): set1-RRM2delta (fusion_or_chimera, Knockdown, Western blot assay) PMID:25356590
- shg1 (Set1C complex subunit Shg1): shg1delta (deletion, Western blot assay) PMID:25356590

Identifier: FYPO:0005311
Synonyms: normal histone H3 K4 methylation during vegetative growth; normal histone H3K4me during vegetative growth; normal histone lysine H3 K4 methylation during vegetative growth
Parent terms: is a normal histone methylation during vegetative growth
